Organism: Homo sapiens
Source: MSigDB 2026.2.Hs, GO biological process

Members (1120):
AARS1, ABCA7, ABL1, ABRA, ACKR3, ACTA2, ACTN4, ACVR1, ACVR2A, ACVRL1, ADAM8, ADAM9, ADCY10, ADCY7, ADCYAP1, ADCYAP1R1, ADGRG1, ADIPOQ, ADISSP, ADORA1, ADORA2A, ADRA1A, ADRA1B, ADRA2A, ADRA2B,
ADRA2C, ADRB2, ADRB3, ADTRP, AGER, AGO1, AGO3, AGR2, AGT, AJUBA, AKAP12, AKAP13, AKAP5, AKAP6, AKR1C2, AKR1C3, AKT1, ALKAL1, ALKAL2, ALOX12B, ALOX15, ALOX15B, ALPK1, ALS2, AMBRA1,
AMH, ANGPT1, ANKRD1, ANKRD17, APELA, APOA1, APOE, APOL3, APP, ARF5, ARFGEF1, ARHGAP6, ARHGAP8, ARHGEF10, ARHGEF15, ARHGEF3, ARHGEF5, ARL6IP5, ARRB1, ARRB2, ARRDC3, ASXL1, ASXL2, ATF6, ATM,
ATOH8, ATP2C1, ATP6AP1, ATP6V0C, ATP6V0D1, ATP6V1A, ATP6V1D, ATP6V1E1, ATR, AURKB, AURKC, AUTS2, AVPI1, AVPR1B, AVPR2, AXIN1, AXL, BAG4, BAK1, BAX, BBC3, BCAP31, BCAR3, BCL10, BCL2L11,
BCLAF1, BECN1, BID, BIRC2, BIRC3, BIRC5, BIRC7, BIRC8, BMP10, BMP2, BMP4, BMP5, BMP6, BMP7, BMPER, BMPR1A, BMPR2, BOK, BRAF, BRCC3, BRD4, BST2, BTBD10, BTK, C10orf71,
C18orf32, C1QBP, C1QTNF4, C5AR1, CALCR, CAMK2A, CAMTA1, CANT1, CARD10, CARD11, CARD14, CARD16, CARD9, CARTPT, CASP1, CASP10, CASP8, CASR, CASS4, CASTOR1, CAV1, CAV2, CBL, CC2D1A, CCAR2,
CCDC22, CCDC88A, CCDC88C, CCL19, CCL21, CCL3, CCL4, CCL5, CCN2, CCR1, CCR7, CD19, CD27, CD36, CD40, CD40LG, CD44, CD74, CD81, CD86, CDCA8, CDH13, CDH5, CDK5RAP3, CDKL5,
CDKN2A, CFLAR, CHD5, CHERP, CHI3L1, CHP2, CHRNA7, CHUK, CIB1, CITED2, CLEC16A, CLEC4D, CLEC6A, CLEC7A, CLU, COL3A1, CORO7, CPNE1, CRACR2A, CRIPTO, CRK, CRKL, CSF1R, CSF3, CSNK1A1,
CSNK2B, CTBP2, CTH, CTNS, CUL1, CUL3, CX3CL1, CX3CR1, CXCL17, CXXC5, CYP27B1, DAB2, DAB2IP, DAG1, DCN, DDAH1, DDIT3, DDR1, DDR2, DDRGK1, DDT, DDX1, DDX21, DDX3X, DDX5,
DDX60, DENND2B, DGKQ, DHX15, DHX33, DHX35, DHX36, DHX58, DKK1, DLG5, DNAJC27, DOK7, DRD2, DRD4, DSC2, DSTYK, DUSP15, DUSP19, DUSP22, DVL2, DVL3, DYNC1H1, DYNC1I1, DYNC1I2, DYNC1LI1,
DYNLL1, DYNLL2, DYNLRB1, DYNLRB2, DYNLT1, DYNLT3, EBI3, ECM1, ECT2, EDA, EDA2R, EDAR, EDN1, EDN2, EDN3, EEF1E1, EFNA1, EFNA5, EGF, EGFR, EIF2AK2, EIF5A, ELANE, ENG, EP300,
EPGN, EPHA4, EPHA8, EPO, ERBB2, ERBB3, ERBB4, ERC1, ERFE, ERN1, ERN2, ERP29, EXTL3, EZH2, F10, F11R, F2R, F2RL1, F3, F7, FABP5, FADD, FAM110C, FAM193A, FASLG,
FBH1, FBXW11, FBXW7, FCGR2B, FCRL3, FERMT2, FFAR4, FGA, FGB, FGF1, FGF10, FGF16, FGF17, FGF18, FGF19, FGF2, FGF20, FGF21, FGF22, FGF23, FGF3, FGF4, FGF5, FGF6, FGF7,
FGF8, FGF9, FGFR1, FGFR2, FGFR3, FGFR4, FGG, FGR, FIS1, FKBP1A, FLCN, FLNA, FLOT1, FLOT2, FLT1, FLT3, FLT4, FN1, FNIP1, FNIP2, FNTA, FOXA1, FPR2, FRMD1, FRMD6,
FSHR, FXR1, FYN, FZD10, FZD7, GAB1, GADD45A, GADD45B, GADD45G, GAPDH, GAREM1, GAS6, GATA3, GBP2, GBP5, GCG, GCNT2, GDF11, GDF15, GDF2, GDF5, GDF6, GDF7, GEN1, GFRAL,
GH1, GHR, GHRH, GHRL, GJA1, GLCE, GLIPR2, GNAI2, GNAS, GOLPH3, GOLT1B, GPBAR1, GPER1, GPHRA, GPNMB, GPR137, GPR137B, GPR137C, GPR155, GPR183, GPR37, GPR37L1, GPR4, GPR55, GPR62,
GPS2, GRB2, GRM1, GRM2, GRM4, GRM5, GSDME, HAND2, HAP1, HAVCR2, HAX1, HBEGF, HCLS1, HCST, HDAC1, HDAC2, HDAC3, HDAC6, HERC5, HERC6, HEXIM1, HFE, HGF, HIC1, HINT1,
HIP1, HIPK2, HMGB1, HMOX1, HNF1A, HPSE, HRAS, HSPA1A, HSPA1B, HTR2A, HTR2B, HTR2C, HTR6, HTT, HUWE1, IAPP, ICAM1, IFI35, IFIT5, IGF1, IGF1R, IGF2, IGFBP6, IKBKB, IKBKE,
IKBKG, IL11, IL11RA, IL12B, IL13, IL13RA2, IL15, IL15RA, IL18, IL18R1, IL1A, IL1B, IL1R1, IL1RAP, IL23A, IL26, IL27, IL27RA, IL2RB, IL2RG, IL34, IL6, IL6R, IL6ST, ILK,
INAVA, INCENP, ING4, INHBA, INS, INSR, IQCJ-SCHIP1, IQGAP1, IRAK1, IRAK1BP1, IRAK2, IRAK3, IRAK4, IRF3, IRS1, IRS2, ITGA1, ITGAV, ITGB1, ITGB1BP1, ITGB3, JAK2, JCAD, JMJD8, JUND,
KAT2A, KAT5, KCNK6, KDR, KIAA0319, KIT, KLF2, KLHDC10, KLHL22, KMT2D, KRAS, KSR1, LACRT, LAMA1, LAMTOR1, LAMTOR2, LAMTOR3, LAMTOR4, LAMTOR5, LAPTM5, LARGE1, LARS1, LAT, LATS1, LATS2,
LCK, LEP, LGALS1, LGALS9, LIF, LILRA5, LIMS1, LIN28A, LITAF, LMCD1, LMO3, LPAR1, LRP4, LRRC19, LRRK2, LTA, LTB, LTBR, LTF, LTK, LURAP1, LURAP1L, LYN, MAD1L1, MAD2L1,
MADD, MALT1, MAP2K1, MAP2K7, MAP3K10, MAP3K11, MAP3K12, MAP3K13, MAP3K20, MAP3K3, MAP3K4, MAP3K5, MAP3K7, MAP4K1, MAP4K2, MAP4K4, MAPK3, MAPK8, MAPK8IP1, MAPK8IP2, MAPK8IP3, MAPKBP1, MAPRE2, MARCHF5, MARCO,
MARK4, MAT2A, MAVS, MAZ, MBIP, MC1R, MC5R, MCF2L, MCL1, MEF2C, MFHAS1, MIB2, MID1, MID2, MIER1, MIF, MINK1, MIOS, MIR1246, MIR126, MIR138-1, MIR15A, MIR16-1, MIR181A2, MIR181B1,
MIR181D, MIR182, MIR186, MIR199A1, MIR21, MIR23A, MIR24-1, MIR27A, MIR27B, MIR29A, MIR519D, MIR675, MIR92A1, MIR96, MIRLET7B, MLST8, MMD2, MMP2, MN1, MOS, MRAS, MSR1, MST1R, MSX1, MT3,
MTDH, MTOR, MTURN, MUL1, MUSK, MYC, MYD88, MYDGF, MYO1F, MYOC, MYOM1, MYORG, NACC2, NAGK, NAIP, NAMPT, NCK1, NCK2, NCKAP1L, NDC80, NDFIP1, NDFIP2, NDRG4, NECAB2, NEDD4,
NEK10, NEK6, NEK7, NELFE, NET1, NEUROD2, NFAT5, NGF, NHERF1, NKD1, NKX3-1, NLGN1, NLRP12, NLRP3, NMI, NMUR1, NMUR2, NOD1, NOD2, NODAL, NOTCH1, NOTCH2, NOX4, NPNT, NPS,
NPSR1, NPY, NPY5R, NR2C1, NR2C2, NR3C2, NRAS, NRG1, NRK, NRP1, NRXN1, NTF3, NTRK1, NTRK2, NTRK3, NTS, NUP62, NUP93, NUPR1, OASL, OGT, OPRK1, OPRM1, OR2AT4, OR6A2,
OSBPL8, OSM, OTUB1, OTUD5, OTUD7B, P2RX2, P2RX3, P2RX4, P2RX5, P2RX7, P2RY1, P2RY12, P2RY6, PAGR1, PAK1, PAQR3, PARK7, PARP1, PBLD, PCP4, PDCD10, PDCD4, PDCD5, PDE8A, PDE8B,
PDGFA, PDGFB, PDGFC, PDGFD, PDGFRA, PDGFRB, PDPK1, PECAM1, PELI1, PELI2, PHB1, PHB2, PICALM, PIH1D1, PIK3AP1, PIK3CA, PIK3CB, PIK3CG, PIK3R1, PIK3R5, PIK3R6, PIKFYVE, PIM1, PIM2, PINK1,
PIP4P1, PJA1, PJA2, PLA2G1B, PLA2G2A, PLA2G5, PLA2R1, PLCB1, PLCG2, PLEKHG5, PLK2, PLPP3, PLXNB1, PMAIP1, PML, PPIA, PPM1A, PPP1CA, PPP1CB, PPP1CC, PPP1R15A, PPP2CA, PPP3CA, PPP3CB, PPP3CC,
PPP3R1, PPP3R2, PPP5C, PRAG1, PRDX3, PRKACA, PRKCA, PRKCB, PRKCZ, PRKD1, PRKD2, PRKN, PRL, PRMT1, PRNP, PROS1, PRP4K, PRR5, PRR5L, PRXL2C, PSG9, PSMA6, PTBP1, PTEN, PTGER1,
PTGIS, PTK2, PTK2B, PTPN1, PTPN11, PTPN14, PTPN21, PTPN22, PTPN6, PTPRC, PTPRJ, PUM1, PUM2, PYCARD, PYHIN1, RAC1, RAF1, RAMP3, RAP1A, RAPGEF2, RASD2, RASGEF1A, RASGRF1, RASGRP1, RASSF2,
RBCK1, RBX1, REL, RELA, RELL1, RELL2, RELN, RET, RHEB, RHEBL1, RHOA, RHOC, RICTOR, RIPK1, RIPK2, RIT2, RNF13, RNF167, RNF183, RNF31, RNF39, ROBO1, ROCK1, ROCK2, ROR1,
RPL11, RPL23, RPL26, RPL37, RPS15, RPS20, RPS3, RPS6KB1, RPS7, RPTOR, RRAGA, RRAGB, RRAGC, RRAGD, RSAD2, RTN4, RTN4R, RWDD3, RXRA, RYK, S100A12, S100A13, S100A4, S100A7, S100A8,
S100A9, S100B, SAMTOR, SASH1, SCARB1, SCHIP1, SCIMP, SCT, SDCBP, SEC13, SECTM1, SEH1L, SELP, SEMA3A, SEMA3E, SEMA4C, SEMA4D, SEMA5A, SEMA7A, SEPTIN4, SERPINF2, SESN2, SFN, SFPQ, SH2B1,
SH3RF1, SH3RF2, SH3RF3, SHARPIN, SHC1, SHISA5, SHOC2, SIAH1, SIK3, SIRT1, SLAMF1, SLC15A3, SLC15A4, SLC19A1, SLC20A1, SLC30A10, SLC35B2, SLC38A9, SLC44A2, SLC46A2, SLC8A2, SLC9A1, SLC9D1, SLCO3A1, SMAD3,
SMAD4, SMARCA4, SMCR8, SNTA1, SNW1, SOD1, SOS1, SOX11, SOX2, SPHK1, SPI1, SPPL3, SPRED1, SPRED2, SPRING1, SPRY2, SRARP, SRC, SRMS, STAMBPL1, STAT3, STING1, STK25, STK3, STK39,
STK4, STMP1, STOX1, STYXL1, SYK, SYNPO2L, TAB1, TAB2, TAB3, TAF1, TAF6, TAOK1, TAOK2, TAOK3, TASL, TBK1, TBX1, TCF7L2, TCIM, TEK, TELO2, TENM1, TERF2IP, TFG, TFRC,
TGFA, TGFB1, TGFB2, TGFB3, TGFBR1, TGFBR2, TGFBR3, TGM2, THBS1, THPO, THRA, THRB, TIAL1, TICAM1, TICAM2, TIFA, TIFAB, TIPE3, TIRAP, TLR2, TLR3, TLR4, TLR6, TLR7, TLR8,
TLR9, TMED4, TMEM101, TMEM219, TMEM33, TMEM9B, TNF, TNFRSF10B, TNFRSF11A, TNFRSF19, TNFRSF1A, TNFSF10, TNFSF11, TNFSF14, TNFSF15, TNIK, TNIP2, TNS3, TP53, TP53BP1, TPD52L1, TPR, TRADD, TRAF1, TRAF2,
TRAF3IP2, TRAF4, TRAF5, TRAF6, TRAF7, TRAT1, TREM2, TREML4, TRIM10, TRIM13, TRIM15, TRIM16, TRIM21, TRIM22, TRIM25, TRIM26, TRIM3, TRIM32, TRIM38, TRIM44, TRIM5, TRIM52, TRIM55, TRIM56, TRIM62,
TRIM69, TRIM8, TRIP6, TRPV4, TSPAN6, TSPYL5, TTI1, TTI2, TTK, TTN, TWSG1, TXN, TYRO3, UBB, UBD, UBE2N, UBE2V1, UCN, UNC5B, UNC5CL, USP15, USP17L2, USP32, USP4, USP50,
USP6, USP9X, UXT, VAPA, VAV1, VAV2, VAV3, VCP, VDR, VEGFA, VEGFB, VIP, VNN1, VWF, WAC, WBP2, WDFY1, WDR24, WDR59, WHR1, WLS, WNT16, WNT4, WNT5A, WNT7A,
WNT7B, WWC1, XBP1, XIAP, XRCC3, YWHAE, ZBTB7B, ZC3H12A, ZC3HAV1, ZCCHC3, ZDHHC1, ZDHHC13, ZDHHC17, ZDHHC3, ZDHHC5, ZDHHC9, ZNF268, ZNF385A, ZNF622, ZNHIT1

Set: GOBP_POSITIVE_REGULATION_OF_INTRACELLULAR_SIGNAL_TRANSDUCTION
positive regulation of intracellular signal transduction
Exact source: GO:1902533
